inflammatory bowel disease
Homo sapiens, Harmonizome dataset GWASdb SNP-Disease Associations

An intestinal disease characterized by inflammation located_in all parts of digestive tract. (Human Disease Ontology, DOID_0050589)

Link: http://jjwanglab.org/gwasdb/gwasdb2/gwasdb2/go_trait/DOID:0050589
Set type: disease
Association: gene-disease associations by manual GWAS curation
Measurement: genetic association by data aggregation from genome-wide association and other genetic association studies

Genes (317):
IL23R, CARD9, CARINH, MST1, FCGR2A, ZNF300, INAVA, TNFSF15, IL33R, PUS10, PTPN2, CCHCR1, ATG16L1, ZGPAT, STAT3, IL27, GPR35, CDC37, ZMIZ1, IL18RAP, UBE2L3, RORC, SMAD3, ADCY3, TSPAN14,
PARK7, FEN1, FLJ31356, NOD2, TTL, GPR65, GPR183, HORMAD2, NDFIP1, CDKAL1, TRAF3IP2-AS1, BLTP1, SLC9A4, ERAP2, DENND1B, INTS11, TUBD1, CD6, ZNF831, IL18R1, PNKD, THADA, STAT4, RIT1, MAP3K8,
DOCK4, CRTC3, BACH2, LSP1, SNX20, IL2RA, TM9SF4, LPXN, C10orf55, PRKCB, DNMT3B, ATXN2L, HNF1A, APEH, HDAC7, IPMK, DAP, DUSP16, NKX2-3, LOC100506403, RGS14, SLC9A2, SBNO2, OTUD3, LACC1,
BSN, IL1R1, RTEL1, CCNY, BTNL2, IL36R, NR5A2, SEMA6A, GNA12, KSR1, SP140, PLCL1, IFNGR2, FUT2, AMT, LOC285626, SCAMP3, IL10, TYK2, CEP43, MAML2, GSDMB, BANK1, ATG16L2, NFKB1,
ANKRD55, RNASET2, CLN3, TMEM258, CACNA2D1, GCKR, PPP5C, RSPO3, TNFSF8, KIF21B, DNMT3A, ITLN1, PTGIR, TAP1, JAZF1, CPEB4, SLC22A23, ZNF365, PER3, ELF1, TEX9, SFMBT1, MLN, NKD1, SLAIN2,
DSCAM, ZFP90, TCF4, SKAP2, CAVIN1, CYLD, DAG1, IL7R, IL17REL, JAK2, TCTA, NRAD1, OSBPL3, C1orf141, SLC22A4, HLA-DQB1, NOTCH1, LYRM4, RHOA, FCHSD2, NICN1, IL26, BCAS3, CD244, PSORS1C3,
ADAD1, GRK5, TSBP1, USP4, PAK6, SLC35D1, HDAC9, LOC285484, NELL1, CIITA, ITGA9, BSN-DT, HLA-DOB, DNAI4, CDC42SE2, WDR27, CAMK2G, LDLRAD3, IL3, MYH16, CARD8, SATB2, RAPGEF5, TAB1, TMEM47,
MIER1, RAPGEF6, IQCB1, ACSL6, ZDHHC23, LAMB1, ZBTB16, F11, CAPZB, CCDC169, GPSM3, LOC728637, RUNX3, HCN1, CIBAR2, ANKRD44, ZNF664-RFLNA, TRAIP, CCDC38, FOS, CAMKV, RALGDS, IP6K1, AKAP13, NCF4,
SUGT1P3, PRIM2, FNIP1, ZFPM2, TTC6, CACNA1C, NEDD4L, BATF, IL1R2, BRD2, PLCG2, MUC21, MST1R, PRPF18, RADIL, FREM2, MON1A, ZNF532, COL11A2, FDPS, ESRRG, ROR1, RHOU, NOTCH4, ASH1L,
DZIP1, EPHB2, COL23A1, TET2, CHSY3, KAZN, SPON1, SORCS2, TNXB, SEMA3F, ATRNL1, CCDC91, SCN3A, HLA-DPB2, CLSTN2, DNAJC13, VAMP3, MACROD2, RNF5, FBXL13, AGPAT1, HPSE2, MPP2, SORCS1, BCL9,
POU5F1, LDLRAD4, TBC1D1, TCF19, AGER, TAGAP, ANKS1A, GPC6, MB21D2, KAT6B, TAP2, CLUL1, ARHGAP19, GNG2, VSTM4, CHD9, RAB6B, SLCO1B3, ZNF311, NAALADL2, TEX41, CSMD1, CD36, BRINP3, SULF2,
MTMR3, QPCT, CFB, NPAS3, GDPD4, CCDC85A, HLA-DRA, FHIT, CSF2RB, MARCHF11, SRPK1, COL19A1, SLC14A2, HLA-DQA2, MIPEP, FERMT1, PDE8A, TEK, HLA-C, PLPPR5, SPOCK1, NOS2, NPSR1, DNAH11, COL25A1,
CNTNAP5, GRM5, SCUBE3, ITGB6, MINDY3, AGBL4, GRIN3A, RAB12, PPP2R2B, HLA-DQB2, MYO5B, WDR46, IMMP2L, SIDT1, SLC1A2, SGCZ, DIP2B
